# atlanto-occipital joint dislocation

Organism: Mus musculus
Source: Mouse Genome Informatics, Mammalian Phenotype annotations of single-gene genotypes

separation of the joints formed by the occipital condyles and the atlas (C-1)

Genes whose perturbation gives this phenotype (1):
- Col1a1 (collagen, type I, alpha 1): Col1a1<M1Jrt>/Col1a1<+> PMID:26277094

Identifier: MP:0030854
Parent terms: is a joint dislocation; is a abnormal atlanto-occipital joint morphology
